Organism: Candida dubliniensis CD36
Source: Gene Ontology annotations
Aspect: molecular function
Evidence codes: IEA electronic annotation

Genes annotated directly: enables, IEA (7):
CD36_21930, CD36_55050, CD36_73550, GPI8, KEX2, SAP9, STE24

Further genes annotated to more specific terms (69):
- SAP7 (Sap7p)
- PRB1 (Prb1p)
- SAP3 (aspartyl protease SAP3)
- MCA1 (Ca(2+)-dependent cysteine protease)
- CD36_22750 (uncharacterized protein)
- AFG3 (AAA family ATPase)
- CD36_71760 (putative rhomboid protease)
- RIM13 (Rim13p)
- CD36_10150 (aspartyl aminopeptidase)
- IMP1 (endopeptidase catalytic subunit)
- CD36_53050 (proteasome regulatory particle lid subunit)
- UBP13 (ubiquitin-specific protease)
- PRP8 (U4/U6-U5 snRNP complex subunit)
- SAP4
- SAP10 (aspartyl protease SAP10)
- CD36_01900 (putative ubiquitin-specific protease)
- PRD1 (metalloendopeptidase)
- CD36_21240 (putative metalloprotease)
- CD36_64950 (uncharacterized protein)
- ULP1 (Ulp1p)
- CD36_42910 (Gly-Xaa carboxypeptidase)
- ECM14 (putative metallocarboxypeptidase)
- SAP8 (Sap8p)
- YME1 (i-AAA protease)
- SAP30 (aspartyl protease SAP30)
- APE3 (Ape3p)
- CD36_24500 (uncharacterized protein)
- CD36_05970 (ubiquitin-specific protease)
- CD36_32790 (putative Xaa-Pro dipeptidase)
- APR1 (proteinase A)
- CD36_25760 (uncharacterized protein)
- SAP2 (Sap2p)
- YUH2 (Yuh2p)
- DAP2 (Dap2p)
- PIM1 (ATP-dependent Lon protease)
- LAP41 (metalloaminopeptidase)
- CD36_64480 (dipeptidyl-peptidase III)
- SAP1 (aspartyl protease SAP1)
- RBD1 (Rbd1p)
- PRE2 (proteasome core particle subunit beta 5)
- CD36_87330 (uncharacterized protein)
- CD36_25750 (uncharacterized protein)
- CD36_73520 (putative ubiquitin carboxyl hydrolase)
- CD36_41720 (uncharacterized protein)
- CD36_85340 (uncharacterized protein)
- CD36_60290 (metalloendopeptidase)
- IMP2 (endopeptidase catalytic subunit)
- RPN8 (proteasome regulatory particle lid subunit)
- PRC2 (Prc2p)
- PRE3 (proteasome core particle subunit beta 1)
- CD36_15330 (aminopeptidase P)
- PUP1 (proteasome core particle subunit beta 2)
- CD36_83570 (aminopeptidase)
- LAP4 (Lap4p)
- LAP3 (bleomycin hydrolase)
- STE13 (Ste13p)
- PRA1 (Pra1p)
- CD36_24100 (ubiquitin-specific protease)
- JAB1 (COP9 signalosome catalytic subunit)
- CD36_31360 (ubiquitin-specific protease)
- SAP99 (Sap99p)
- SAP98 (Sap98p)
- LKH1 (bifunctional aminopeptidase/epoxide hydrolase)
- CD36_52430 (uncharacterized protein)
- CD36_25990
- CD36_61580 (uncharacterized protein)
- CD36_15640 (m-AAA protease subunit)
- CD36_05350 (putative aminopeptidase)
- APE2 (metallo-aminopeptidase)

GO term: peptidase activity
Catalysis of the hydrolysis of a peptide bond. A peptide bond is a covalent bond formed when the carbon atom from the carboxyl group of one amino acid shares electrons with the nitrogen atom from the amino group of a second amino acid.
Identifier: GO:0008233
Synonyms: hydrolase, acting on peptide bonds; peptide hydrolase activity; protease activity
Parent terms: is a hydrolase activity; is a catalytic activity, acting on a protein
Child terms with annotated genes: endopeptidase activity (35); ATP-dependent peptidase activity (3); cysteine-type peptidase activity (8); serine-type peptidase activity (16); metallopeptidase activity (29); exopeptidase activity (15); ubiquitin-like protein peptidase activity (9); aspartic-type peptidase activity (11); threonine-type peptidase activity (3)
